# Leishmaniasis

Organism: Homo sapiens
Source: Enrichr library Rare Diseases AutoRIF Gene Lists
Set type: genes associated with a disease
Resource: https://amp.pharm.mssm.edu/geneshot/

Genes (104):
ABR, ACD, ADA, AFM, APC, APCS, AQP1, ARG1, BAD, C3, CAD, CASP3, CCL2, CCL3, CCL4, CCL5, CCR2, CCR5, CCR7, CCS, CD14, CD19, CD1A, CD1D, CD28,
CD4, CD40, CD68, CD69, CD80, CD86, CIC, CRP, CXCL1, CXCL10, CXCL8, CXCL9, CXCR3, DDT, F2, F3, FAS, FAU, FES, FOXP3, FST, G6PD, GAL, GLA, GPI,
GZMB, HIF1A, HLA-A, HLA-DRB1, HMOX1, HP, IFNG, IL10, IL12A, IL13, IL17A, IL17C, IL18, IL27, IL2RA, IL4, INS, ITCH, KIT, MAL, MARCO, MIP, MPL, MPO, MTOR,
MYD88, NLRP3, NOS2, NPS, POLE, POR, PTGS2, SAG, SARS1, SLA, SLN, SPR, SRC, SRI, STAT1, STAT3, STRADA, TAT, TBX21, TEC, TG, TGFB1, TLR2, TLR3, TLR4,
TLR7, TLR9, TNF, TYR
